# JMSU1 URINARY TRACT TenPx02

Organism: Homo sapiens
Source: Enrichr library CCLE Proteomics 2020
Set type: proteins with high abundance in a cell line or tissue by mass spectrometry
Resource: https://portals.broadinstitute.org/ccle

Genes (226):
SMYD1, TOPORS, HAPSTR1, SETDB1, WNT10A, OTUD4, DEK, FPGS, RECQL4, CDKAL1, CHRAC1, PNMA5, NDC80, PHF20, OBI1, UBQLN3, ANKRD13B, PCNT, EVI2B, ORM2, C3orf38, RBM8A, SHC1, RAD18, FGF13,
PSG8, LAMB4, FHOD3, FRG1, RFXANK, DNAJB5, KIAA1549L, CYREN, EZHIP, TNFRSF8, HMGXB3, RPRD2, TYMS, CSTF2T, UBL5, SGIP1, AOAH, ZC3H7A, IQGAP3, ELOVL2, MDM2, RPGR, TXNDC9, PLPBP, MBOAT1,
CKAP2L, MSANTD3, MAGOHB, CLDN18, MAGEB4, PIAS3, SIGLEC10, MAGEA6, EFHD2, NEK8, STAC, KNSTRN, WDR54, PER3, IGSF1, IRAK2, SLC20A1, LMNA, YME1L1, GPATCH4, EVI2A, CDK11A, EXTL3, TCEAL2, UBE2J2,
ANKRD12, DLGAP1, PRCC, SMG5, RASSF1, GTF2B, HLA-DQB2, ARHGEF38, ADCY3, NOL7, ISG20L2, SRGN, MTG2, CDC20, GMEB1, SPPL3, NETO2, RBM5, CENPU, CHMP1B, TAF13, USP37, YJU2, ESPNL, GAL3ST2,
DYNC2I2, ASH1L, KAT6A, ZNF687, CTAG2, ING1, APBA2, CKS1B, FABP4, UNC5C, CRISP3, GON4L, PAX6, SLC22A9, JUND, GRIA1, KIZ, PSG5, KLHL18, CDCA8, SLC71A2, IWS1, SLC5A1, ACSM2B, CDC42BPG,
SF3B4, MYOC, STEEP1, VPS72, NAF1, NSD2, CCDC82, USP14, LZTFL1, H2BC1, PIP5K1C, FBXO28, TTBK1, HECW2, NEMP1, HACL1, CA4, HPSE, POC1A, ZNF268, TRIP12, PKIG, RANBP9, CFAP58, SNX19,
POGZ, SERPINB2, TP53, MCM10, ENOX2, CNTROB, OIP5, CDKN3, ACADL, ARHGEF2, CENPM, SERPINB7, CCNL2, GPAT3, FAR1, ATF6, NUP153, MTA2, GINS2, SPAG16, EAF2, TMCO4, ANKLE1, ATF6B, IL1A,
ZNF35, TMCC3, ZNF696, ETV3, DCLK2, MME, WRAP73, G3BP1, USP7, LRRC32, POC1B, RUVBL1, WTIP, MIER3, CLSPN, FDPS, EPHA10, RBL1, DAXX, PIWIL1, CLDN11, H3C15, DUSP12, E2F3, ELOVL6,
MCL1, FZD4, SREBF1, MANBAL, SCMH1, ERLIN2, SFMBT1, RBSN, ILDR2, LIPH, DCHS2, SCNM1, CETN2, INPP5E, S100PBP, TPRA1, HNRNPF, USP35, NUF2, UGT2A3, PUM1, CDK5RAP2, STAC3, LY6K, ZWINT,
ERI1
